Transcription factor: ZBED9 (SCAN domain containing 3)
Species: Homo sapiens
Database: ChEA3 tissue library, breast
Content: genes co-expressed with the factor in samples of this tissue

Co-expressed genes (300):
CTC1, HES7, CDC5L, NDUFS7, RABGGTB, C12orf57, TAF1D, TMEM107, TEX101, FCGR2A, BLTP3A, DPP9, ZNF638, FEZF2, SNHG32, HINT3, MTRNR2L3, NOP56, SETP5, MEIS2, AC003002.6, U91328.2, ERHP1, EIF4A2, RP11-490G8.1,
GLUD1P4, CKS1BP6, CCNL1, RP11-248E9.7, RP1-99E18.2, DPPA3P1, RP11-112J1.3, CTD-2049O17.1, RP11-220H4.6, UBE2V2P4, EZH2P1, RLIMP2, RP11-130L8.3, RPF2P1, SLX9P1, RP11-445J14.1, KRT8P48, RP3-455J7.3, RP11-1084J3.3, RP11-819M15.1, RP5-837M10.1, RASGEF1C, PRELID1P3, SUMO2P1, SIAE,
AC111155.1, RP11-109L13.5, RP11-480D4.4, ADCY10P1, LSM3P3, ANKRD36BP1, BNIP3P1, AC005488.11, FSD2, CSKMT, PKNOX2, CHCHD2P6, HNRNPA1P7, GAPDHP59, RP5-1065J22.4, OR7E2P, C4orf51, RBMX, RP11-312J18.5, MTCO1P55, CCAR1, AP000797.2, RHEBP1, RP11-383J24.2, RP11-701H24.9,
CDK5P1, C19orf48P, SP8, RP11-64D22.5, CFAP276, RP11-751K21.1, XXBAC-B562F10.12, ZNF79, C6orf52, RP11-281O15.2, RP11-318K12.1, H2BC8, LNP1, HNRNPA3P6, GPR151, YPEL5P2, RP11-1217F2.1, GNPTAB, RP11-480G7.2, RP11-434D2.9, ITGB1BP2, TMT1AP1, RP1-315G1.1, PTP4A1P6, TMED6,
RP11-618P17.4, RP11-603J24.7, DRC9, EIF5P2, RP1-313L4.4, RBMS2P1, MC4R, ZNF75A, AC138645.2, UBAP2, VTI1BP4, UBE2MP1, CTD-2319I12.10, RP11-140L24.4, PDCD6IPP1, RP11-777B9.1, EIF2S3B, HNRNPA1P13, FAM217A, SNHG33, OR4A14P, BRAT1, PEX39, RPL15P4, H3C12,
FOXF2, TRMT5, CICP16, AL022397.1, RP13-582O9.6, CTC-459F4.6, DPY19L1P2, RP11-203L2.3, H2AC15, CCDC17, MPI, SMLR1, EIF1P7, RP11-15J10.1, SERINC4, AC026271.5, ZIC5, H2AC4, CIBAR1P1, RP11-382B18.3, MIGA1, H2BC15, KDELR3, RP5-1099C19.2, METTL8P1,
RANBP1, KRT8P29, RP11-529H20.3, FRG1KP, CTB-180A7.8, WDR38, CCDC138, RP11-1079K10.1, PHKA1P1, RPL14P1, GAPDHP60, H4C16, SLFNL1, RP11-533F5.2, H2BC11, RP11-1217F2.9, H2BC3, SNX32, KLB, MTATP6P15, KRABD2, RNF32, DIPK1A, H4C2, RP11-336N8.4,
RP1-232L22__B.1, H3C3, TMCO5B, RP1-34B20.21, RPL29P28, RP11-378J18.10, RPL9P25, RPS3AP54, GTSF1L, VDAC1P10, AC005822.1, C22orf15, RP11-93L14.1, RP11-47F1.1, TMOD4, AC006014.8, IL40, AC097533.1, MSH4, UBE2L2, AK2P2, TIMM17BP1, RP11-382N13.3, H2AC19, BTBD18,
KRT8P25, SAXO1, HSPA8P18, SLC10A5, ADCY9, MTND2P9, TLE4, FDPSP2, GGCX, OR2BH1P, NDUFB9P1, GS1-594A7.5, RP11-689J19.1, RP3-514P16.1, FOXG1, RPL7P21, DDX18P5, OR5H5P, PEBP1P1, TVP23CP1, MAPK9, CTD-2287O16.3, SUMO2P14, RP11-198M15.1, CTD-2207O23.12,
POLG2, B9D2, HS3ST4, RP11-45M22.4, AC016292.3, NOP58, RP11-1017G21.3, LENEP, TRNAU1AP, H2AC12, H4C11, MTND4P13, TAS2R3, OAZ3, RPL26P30, UBE2HP1, H3C15, H3C14, RP11-1394O16.1, DENND10P1, WDR74, H2BC12L, SERBP1P5, ALG1L9P, FAM86KP,
RPL10AP6, HNRNPA1P10, OR51B2, CBX3P5, RP11-345F18.1, CTD-3105H18.16, AC073135.2, LEAP2, RP11-110J1.2, SEPTIN7P9, THAP12P2, PHB1P9, FBXO36P1, MTND5P11, SYT14P1, RP11-219G10.1, HSD3B1, MAP3K12, TRIM41, POM121L6P, H3C1, AC007899.3, PAPOLB, HTR3C, AL365181.1,
RP5-1100H13.3, H2BC17, CTD-2547E10.6, DCAF13P1, TCF21, RPSAP36, HS6ST1P1, SETP10, ACP4, H3C2, RP11-277B15.1, H2AC13, ZNF546, ETV2, OGFOD1P1, BMS1P12, CICP22, EIF4A1P9, AC091492.2, RP11-627K11.5, CYCSP24, PRSS12, CTD-2213F21.1, METTL21C, H2BC5
